Organism: Xenopus tropicalis
Source: Alliance of Genome Resources disease annotations
Evidence codes: IEA electronic annotation

Associated genes (4):
- atp7a (ATPase copper transporting alpha): implicated via orthology, IEA based on ATP7A (Hsa); IEA based on ATP7 (Dme), ATP7A (Hsa), Atp7a (Mmu), CCC2 (Sce), atp7a (Dre
- atp7b (ATPase, Cu++ transporting, beta polypeptide): implicated via orthology, IEA based on ATP7 (Dme), CCC2 (Sce), cua-1 (Cel)
- btrc (beta-transducin repeat containing E3 ubiquitin protein ligase): implicated via orthology, IEA based on slmb (Dme)
- lox (lysyl oxidase): implicated via orthology, IEA based on LOX (Hsa), Lox (Mmu)

Disease: Menkes disease
An inherited disorder of copper metabolism transmitted as an X-linked trait and characterized by the infantile onset of HYPOTHERMIA, feeding difficulties, hypotonia, SEIZURES, bony deformities, pili torti (twisted hair), and severely impaired intellectual development. Defective copper transport across plasma and endoplasmic reticulum membranes results in copper being unavailable for the synthesis of several copper containing enzymes, including PROTEIN-LYSINE 6-OXIDASE; CERULOPLASMIN; and SUPEROXIDE DISMUTASE. Pathologic changes include defects in arterial elastin, neuronal loss, and gliosis. (From Menkes, Textbook of Child Neurology, 5th ed, p125)
Identifier: DOID:1838
Synonyms: congenital hypocupremia; congenital hypocupremias; copper transport disease; kinky hair disease; kinky hair diseases; kinky hair syndrome
Parent terms: is a syndrome; is a hair disease; is a metal metabolism disorder; is a Metabolic Brain Diseases, Inborn; is a X-Linked Intellectual Developmental Disorders
